# PMC4467436-oncotarget-06-6267-s002.xlsx-140527 cd44Cutoff txt-SOX2-M SOX2

Organism: Homo sapiens
Source: Enrichr library Rummagene transcription factors
Set type: gene sets mined from supplementary tables of open-access papers
Resource: https://rummagene.com/

Genes (371):
AATF, ABAT, ACVR2B, ADAMTS6, ADGRA3, ADGRG1, AGO1, AKAP8L, ALKBH2, ALMS1, ANKRD13B, ARHGEF10L, ARID1A, ARVCF, ASCL1, ASPM, AXIN1, B4GALNT4, BARD1, BBX, BCAN, BCHE, BEND3, BEND7, BEST3,
BRAT1, BRCA1, BRD3, BRD7, BRME1, BRPF1, BRWD3, BUD13, CASC3, CASK, CBS, CCDC14, CCDC15, CCDC28B, CCDC77, CCDC97, CCND2, CCT3, CDC34, CDC7, CDCA7, CDKN1B, CDKN2C, CENPF, CEP192,
CHD4, CHD7, CHST10, CHST9, CKB, CLCN2, CLN3, CLNS1A, CPNE2, CPSF1, CRB1, CREB5, CREBBP, CSNK1E, CTNND2, CWC27, CXXC1, DAG1, DARS1, DBI, DCAF7, DCLK2, DDR1, DHTKD1, DHX33,
DHX38, DHX57, DHX9, DIPK1C, DLL1, DNMT1, DUSP16, DVL3, EBF4, EEF1D, EEF1G, EHMT1, EHMT2, EIF4A3, ELAVL1, ELF2, ENAH, ENKD1, EPC2, EPHB3, ESCO1, ETV1, EZH2, FAAP100, FADS2,
FANCC, FBL, FBXO21, FGFBP3, FOXM1, FUS, FXYD6, FXYD6P3, GAR1, GAS1, GCDH, GIGYF1, GLCCI1, GNA11, GOLM1, GPKOW, GPR161, GPT2, GTSE1, H2AX, H3-3A, H3-5, HAT1, HES6, HEY1,
HIBCH, HIRIP3, HMG20B, HMGB2, HNRNPA1, HNRNPA1L2, HNRNPA1L3, HNRNPA3, HNRNPDL, HNRNPH3, HNRNPK, HNRNPU, HTATSF1, ID4, IFT140, IGDCC3, IL17RD, ILF3, INAVA, INPPL1, INTS1, INTS9, IPO9, JADE1, KANK1,
KANSL1, KAT6A, KCNN3, KCTD3, KDM4B, KEAP1, KHDRBS1, KHSRP, KIAA1958, KIF15, KIF1B, KIFC1, KIZ, KLHL25, KMT5C, KPNB1, KRI1, LAPTM4B, LAS1L, LIG1, LIMA1, LMNB1, LMNB2, LRIG1, LRP5,
LRP6, LRRC45, LRRC8D, LRRN1, LSM7, MCM3, MCM7, MCM8, MDC1, MED1, MED12, MED24, METRN, METTL3, MEX3A, MIDN, MNS1, MORC2, MPST, MSL2, MVB12A, MYCN, MYO10, NAA40, NASP,
NAV2, NBR1, NCAPD2, NCAPH, NCOA6, NDE1, NELFA, NES, NEU4, NFATC3, NFIA, NFIB, NFIX, NFKBIL1, NKIRAS2, NONO, NOTCH1, NR2F1, NUMA1, NUP133, NVL, OLIG1, OLIG2, PA2G4, PALB2,
PARD3, PARP1, PATZ1, PAXIP1, PCDHGC3, PCGF2, PDE9A, PHF19, PHF2, PHGDH, PHLPP1, PIMREG, PLEKHH3, PLXNB1, PNN, POLDIP3, POLR2F, POLR3GL, POMT2, PPM1G, PPP1R10, PPP1R14B, PRKD1, PRPF38A, PRPF6,
PRR14, PRTG, PSAT1, PSMF1, PTCH1, PTPN13, PTPRZ1, RAF1, RBM10, RCC2, RELA, REPIN1, RFC1, RGL2, RGMA, RHOBTB3, RING1, RNF40, RO60, SAFB2, SALL1, SALL2, SALL3, SAP130, SAPCD2,
SARM1, SCAP, SEMA6A, SETD5, SETDB1, SF3B2, SHD, SLC16A9, SMAD1, SMARCA4, SMARCA5, SMARCC1, SMARCC2, SMC3, SNRNP200, SOX11, SOX12, SOX2, SOX21, SOX4, SOX8, SOX9, SRRM2, SRSF1, SSRP1,
STK33, SUZ12, SYNE2, TAB1, TAF15, TAF4, TAOK3, TARDBP, TCEANC2, TCF12, TCF3, TCF4, TCF7L1, TGFBRAP1, THOC2, TIGD5, TIMELESS, TMEM255A, TMEM79, TMEM94, TOB2, TOP2A, TOP2B, TPR, TPTEP2-CSNK1E,
TRIM24, TRIM33, TSPAN3, TTC14, TTC28, TTYH1, TUFM, TWNK, TYK2, U2AF1, UBTF, UBXN7, UHRF1, UNK, UPF3B, USP42, VEZF1, WDCP, WDR75, WRAP53, XPO5, YBX1, ZBED3, ZBTB20, ZBTB39,
ZC3H4, ZC3HC1, ZKSCAN2, ZNF212, ZNF219, ZNF22, ZNF24, ZNF318, ZNF326, ZNF384, ZNF397, ZNF398, ZNF462, ZNF598, ZNF608, ZNF629, ZNF696, ZNF775, ZRSR2, ZRSR2P1, ZSWIM5

Study: PMC4467436
